cellular response to cell-matrix adhesion
Rattus norvegicus, Gene Ontology annotations

Any process that results in a change in state or activity of a cell (in terms of movement, secretion, enzyme production, gene expression, etc.) as a result of cell-matrix adhesion.

Identifier: GO:0071460
Parent terms: is a cellular response to stimulus
Aspect: biological process
Evidence codes: IEP expression pattern; IMP mutant phenotype; ISO sequence orthology

Genes annotated directly (8):
- Cdkn1a (cyclin-dependent kinase inhibitor 1A): involved in, ISO
- Cdkn2b (cyclin-dependent kinase inhibitor 2B): involved in, ISO
- Dspp (dentin sialophosphoprotein): acts upstream of or within, ISO
- Fscn1 (fascin actin-bundling protein 1): involved in, IEP PMID:7657718
- Gstp1 (glutathione S-transferase pi 1): involved in, IEP PMID:10793289
- Mmp3 (matrix metallopeptidase 3): involved in, IEP PMID:12963432
- Mmp9 (matrix metallopeptidase 9): involved in, IMP PMID:12963432; IEP PMID:20218972
- Skp2 (S-phase kinase associated protein 2): involved in, IEP PMID:11425869
